GO term: glutathione gamma-glutamate hydrolase
Species: Caenorhabditis elegans
Database: Gene Ontology annotations
Description: Catalysis of the reaction: glutathione + H2O = L-cysteinylglycine + L-glutamate.
Identifier: GO:0036374
Synonyms: glutathione hydrolase activity
Parent terms: is a omega peptidase activity; is a threonine-type peptidase activity
Aspect: molecular function
Evidence codes: IBA biological aspect of ancestor; IEA electronic annotation

Genes annotated directly (1):
- Y97E10AR.2 (Gamma-glutamyltransferase): enables, IEA

Genes annotated directly: enables, IEA; IBA (5):
- C53D5.5 (Gamma-glutamyltranspeptidase 1)
- Y7A9A.1 (Gamma-glutamyltranspeptidase 1)
- T03D8.6 (Gamma-glutamyltransferase;Gamma-glutamyltranspeptidase 1)
- T19H12.6 (Gamma-glutamyltranspeptidase 1)
- H14N18.4 (Gamma-glutamyltranspeptidase 1)
